Relations of Homo sapiens HIKESHI in curated interaction databases, through Pathway Commons

HIKESHI interacts with ABLIM3 (IntAct/BioGRID) [PMID 32296183]; APP (BioGRID) [PMID 21832049]; CLEC3A (IntAct/BioGRID) [PMID 28514442, 33961781]; COMMD10 (IntAct/BioGRID) [PMID 28514442, 33961781]; DDX39A (BioGRID) [PMID 32393512]; HNF4A (BIND) [PMID 14988562]; HSPA1A (IntAct) [PMID 22541429]; HSPA1B (IntAct) [PMID 22541429]; HSPA8 (IntAct) [PMID 22541429]; IFNL3 (BioGRID) [PMID 33961781]; NT5C (BioGRID) [PMID 33961781]; NUP62 (IntAct) [PMID 22541429]; OTX2 (IntAct/BioGRID) [PMID 32296183]; PHB1 (IntAct/BioGRID) [PMID 28514442]; PTBP3 (IntAct) [PMID 22575643]; RCAN1 (BioGRID) [PMID 33961781]; RCVRN (IntAct/BioGRID) [PMID 28514442, 33961781]; SIRPD (IntAct/BioGRID) [PMID 28514442, 33961781]; SOCS2 (BioGRID) [PMID 33961781]; TRMT61B (IntAct/BioGRID) [PMID 28514442, 33961781]; ZNF581 (IntAct/BioGRID) [PMID 28514442, 33961781].